HP_THYROID_HYPERPLASIA
Homo sapiens, MSigDB 2026.2.Hs, Human Phenotype Ontology

Thyroid hyperplasia. Hyperplasia of the thyroid gland. [https://orcid.org/0000-0002-0736-9199]

Exact source: HP:0008249

Members (5):
- PRKAR1A (protein kinase cAMP-dependent type I regulatory subunit alpha)
- RET (ret proto-oncogene)
- TG (thyroglobulin)
- NDUFB11 (NADH:ubiquinone oxidoreductase subunit B11)
- TSHR (thyroid stimulating hormone receptor)
